# TCF21 (transcription factor 21)

Organism: Homo sapiens
Source: DoRothEA, low-confidence levels D and E
Confidence scale: A (highest, curated) to E (lowest, predicted from motifs or co-expression)

Confidence E, positive mode of regulation (562):
A2M, ABCA9, ABCC1, ABHD14A, ACACA, ACP2, ACSL6, ACVRL1, ADAMTS10, ADAMTS2, ADAMTS8, ADAMTSL2, ADGRA2, ADGRF5, ADH1A, ADH1B, ADORA2A, AEBP1, AFAP1, AGTR1, AKAP7, AKNAD1, ALDH1A2, ALDH1A3, ANK2,
ANKRD13A, ANTXR1, AOC3, APLN, ARGFX, ARHGAP15, ARHGAP6, ARHGEF37, ARID5A, ARRB1, ARSI, ASPA, ASPN, ATF3, ATL2, ATP11B, ATP1B2, ATXN2L, AXIN1, BAG2, BAMBI, BBS1, BCL9, BDP1, BEST3,
BGN, BICC1, BLTP1, BMP2, BMP4, BST1, C14orf180, C16orf89, C1orf198, C1QA, C1QTNF1, C1QTNF2, C1QTNF7, C7, C8orf44, C8orf44-SGK3, CADPS, CALB2, CALHM5, CAMK2N1, CAPN10, CASTOR1, CAVIN2, CCBE1, CCDC141,
CCDC154, CCDC3, CCDC8, CCL11, CCL21, CCNL1, CD248, CD34, CD36, CDH11, CDH5, CDH6, CDHR5, CDO1, CEP295, CERCAM, CFH, CGAS, CLCN4, CLDN18, CLEC11A, CLEC14A, CLIP2, CLPS, CNN1,
CNRIP1, CNTN1, CNTN2, COASY, COL11A2, COL14A1, COL16A1, COL1A1, COL1A2, COL21A1, COL3A1, COL5A1, COL6A2, COL6A6, COLEC11, COMMD8, CORO2A, CORO2B, COX6A2, CRACR2A, CSF1, CTNND2, CUL5, CXCL12, CYBRD1,
CYGB, CYP3A5, CYP4X1, DACT1, DAXX, DCN, DDHD2, DDX11, DDX31, DENND2A, DES, DGKD, DIPK1A, DIXDC1, DKK3, DNHD1, DOK6, DPT, DPYSL3, DRC9, DTWD2, DUOXA2, DYNC2LI1, DZIP1, ECE2,
ECM1, ECM2, ECRG4, ECSCR, EDEM2, EDIL3, EDNRB, EEF1G, EFCC1, EFEMP1, EFEMP2, EFS, EGFL7, ELMO1, ELN, EMCN, EMILIN1, ENPEP, EPB41L2, EPHA3, ERCC4, EXOC3L4, F10, FAIM2, FAM162B,
FAM180A, FAM227A, FAM89B, FBLIM1, FBLN1, FBLN2, FBLN5, FBXL7, FBXO16, FBXW7, FDX2, FES, FGF11, FGF23, FGFR4, FHL1, FMOD, FN1, FOXS1, FRZB, FXYD6, GALNT16, GALNT17, GAS7, GBE1,
GCK, GDF6, GGT5, GJC3, GLI2, GLP2R, GLRX, GLT8D2, GNA14, GNAT3, GNG11, GNG2, GPATCH2, GPC1, GPC3, GPC6, GPR119, GPR26, GPX8, GRAMD1B, GREB1, GRIA1, GRIN2B, GRK5, GUCY1A2,
GUCY1B1, HAND2, HEATR3, HECTD3, HEPH, HHEX, HLA-DRB1, HLA-DRB5, HMGCLL1, HMGCR, HNRNPH1, HNRNPLL, HRC, HS6ST2, HSD3B7, HTRA3, ICAM2, IER5L, IFITM5, IFT38, IGF2, IGFBP2, IGFBP3, IGFBP7, IGSF23,
IL10, IL33, INMT, INSC, INTU, IRAG1, ISLR, ITGA11, ITGB8, JAM2, JMY, JPH4, JUP, KANK2, KCNIP4, KCNMB4, KCNS2, KCNT1, KDR, KHDC1, KIF25, KITLG, KLHL17, KLHL6, KRABD1,
KRTAP13-3, L1CAM, LAG3, LAMA4, LAPTM5, LBH, LGALS3BP, LHFPL2, LHFPL6, LIMA1, LIMD2, LINC03042, LOXL3, LRFN5, LRRC17, LRRC43, LRRC7, LRRC74B, LTBP4, LUM, MAL, MAN1C1, MAOB, MAP4, MARK2,
MARVELD1, MAST2, MATN2, MBNL3, MCTP2, MDM2, MEIS3, MEOX2, MFAP4, MGA, MGP, MICAL2, MINK1, MIS18A, MMP2, MMP23B, MPG, MRC2, MSH3, MSRB3, MTF2, MYADM, MYCT1, MYH10, MYH11,
MYL4, MYLK, MYO1B, MYO5B, MYOCD, MYOZ3, MYRF, NAA20, NAPB, NAV3, NCAM2, NCAPG2, NDN, NDNF, NECTIN4, NFASC, NFYC, NKX3-2, NLRC5, NR1H3, NR2F1, NR2F2, NRL, NRN1, NRXN3,
NTF3, NUDT16L1, NYNRIN, OAF, OGN, OLFML1, OLFML3, OMD, OR51G2, OR5P3, OR7G1, OR9Q2, OSR2, P2RX6, P2RY6, PABPN1L, PACC1, PAMR1, PAX4, PCDH10, PCDH18, PCDHB1, PCOLCE, PCOLCE2, PDE10A,
PDE1A, PDE2A, PDE4C, PDE5A, PDGFRA, PDGFRB, PDLIM3, PEAR1, PEX14, PHACTR3, PI16, PID1, PKDCC, PKM, PKNOX2, PLA2G4A, PLA2G5, PLAC9, PLAT, PLD5, PLEKHA1, PLEKHD1, PLIN5, PLN, PLXNA2,
PLXNC1, PMP22, PPARGC1B, PPFIA2, PPT1, PRAME, PRCD, PRDM2, PRELP, PRICKLE1, PRKG1, PRSS23, PRSS35, PSME4, PTGIR, PTGS1, PTK7, PTN, PVALEF, QPRT, RAB34, RANBP17, RARRES2, RASA4, RASA4B,
RBM3, RBP1, RCN3, RECK, REM1, REN, RERG, REX1BD, RGS11, RHBDF1, RHOBTB3, RHOJ, RNF186, RPS6KA3, RSPO1, RSPO3, S100A13, S1PR4, SAMD11, SAMM50, SASH1, SCN4B, SCN7A, SCUBE2, SEMA5B,
SEPHS1, SEPTIN11, SERPING1, SESN3, SETX, SFRP1, SFRP2, SH2D3C, SHCBP1, SHE, SIGLEC1, SLC11A1, SLC16A2, SLC25A23, SLC2A5, SLC35F6, SLC47A1, SLC4A3, SLC51B, SLC66A2, SLC7A7, SLFN14, SLIT2, SLIT3, SMC6,
SMPD3, SNAPC4, SNCA, SNRNP35, SP100, SPARCL1, SPATA17, SPATA22, SPATA3, SPON2, SPTAN1, SSPN, STK32A, STX17, STYXL2, SULF1, SULF2, SUN3, SUPT20H, TACR1, TAF12, TBC1D1, TBC1D2B, TBX2, TBX5,
TCEAL5, TCEAL7, TCP11L1, TFAP4, THAP4, THRAP3, TIAM2, TIE1, TIMP2, TK1, TM6SF1, TMCO2, TMEM100, TMEM108, TMEM120B, TMEM176A, TMEM182, TMEM268, TMEM51, TMEM74B, TMPRSS3, TNIP3, TNS2, TNXB, TPM4,
TPTE, TRIL, TRMT112, TRPC4AP, TRPC6, TSHZ3, TSPAN4, TSPAN8, TTC7B, TTLL7, UBL5, UEVLD, UNC5C, UPB1, URM1, UROD, USP3, USP40, USP54, UTY, VGLL3, VSTM4, WBP4, WDR35, XPNPEP2,
XRCC2, ZC2HC1C, ZC3H13, ZEB2, ZFHX2, ZFPM2, ZFYVE16, ZIC4, ZNF217, ZNF395, ZNF423, ZNF710
